Gene list: ncRNA metabolic process (GO:0034660)
Species: Drosophila melanogaster
Database: FlyEnrichr library GO Biological Process 2018
Set type: genes annotated to a Gene Ontology biological process

Genes (13):
- CG11342 (uncharacterized protein)
- cuff (cutoff)
- del (deadlock)
- Gasz (gasz)
- Hen1 (Hen1 methyltransferase)
- loqs (loquacious)
- mael (maelstrom)
- mino (minotaur)
- Nbr (Nibbler)
- rhi (rhino)
- shu (shutdown)
- vret (vreteno)
- zuc (zucchini)
